# bradykinin catabolic process

Organism: Canis lupus familiaris
Source: Gene Ontology annotations
Aspect: biological process
Evidence codes: IEA electronic annotation

The chemical reactions and pathways resulting in the breakdown of the peptide bradykinin.

Genes annotated directly (3):
- ACE (angiotensin I converting enzyme): involved in, IEA
- CTSH (cathepsin H): involved in, IEA
- XPNPEP1 (X-prolyl aminopeptidase 1): involved in, IEA

Identifier: GO:0010815
Parent terms: is a catabolic process
